NKX63
Homo sapiens, ChEA3, ARCHS4 co-expression library

Content: the 300 genes whose expression follows the factor's most closely across public RNA-seq samples

Co-expressed genes (300):
CHGA, INSM1, ANXA10, PDX1, ACVR1C, PCSK9, VWA5B2, ISX, VIL1, ERO1B, GCK, FADS2, ATP2A3, FFAR1, GNAS, PLAGL1, CACNA2D1, PCSK1N, SLC34A3, MAGEL2, FAM222A, SAMD5, PLCXD3, TMPRSS6, TMEM179,
RNF224, ACLY, LSS, SSTR3, GPR142, HADH, CELF3, TENM3, SCD, RAP1GAP2, TMTC1, ACVR1B, CASR, HMGCS1, CPE, SYP, FASN, SOWAHA, PTPRN2, BTBD3, GUCY2C, INSIG1, CYP51A1, PTPRN, PCSK2,
RPS6KA3, KIF12, FADS1, MANEAL, HMGCR, ANKS4B, PTPRU, RASA4, MAN1A1, PPL, NDN, CAMSAP3, CDK14, TMEM200A, EDARADD, FOXP4, SVOP, GPAT4, SIX6, INS, SLC29A1, SSTR1, SREBF1, XKR7, NR0B1,
SREBF2, EEF1A2, MNX1, STRA6, HS6ST3, ACAP3, NKX2-2, RASA4B, A1CF, CHRNB2, KCNK16, SCARB2, GPRIN1, CACFD1, STX1A, SCG3, TSHZ1, TUSC3, LPIN1, VAPB, PNMA3, KCNJ11, CDH22, FDPS, EMC10,
SIM1, KCNK17, MAFA, NT5DC2, CNGA3, SYT13, KIRREL2, NEO1, SSTR5, RAB3B, WFS1, TNFRSF11A, CASK, DDR1, WASL, E2F1, CDC42BPG, PTGDR2, STARD10, CDH17, RASSF6, PRXL2A, CDK5R2, KCNH2, USH1C,
PCSK1, MVD, SQLE, SLCO4C1, UNC13A, GPRC5C, CNTN1, TMX4, PTGS2, TRIB3, OTOP3, WDR6, VWA1, PTPN3, SEZ6L2, MAGEA6, ADCY8, EMID1, FOXA2, CDC50B, ATP6AP1, PHETA1, BTBD17, NKX6-1, MAFB,
TPD52, SERPINI1, GNB1, RAB15, ROR2, GAS2L3, PITPNM1, ADAMTSL1, EPCAM, CELSR3, LRP11, TMEM37, MED25, GANAB, CNIH2, TMEM63C, ERP29, APLP1, RAI2, MEIS2, ZNF512B, RPN2, KIF1A, SYT7, RRBP1,
MAPK8IP1, DYNLL2, ICMT, C1QL1, AACS, DHCR7, GNA11, CDKN2C, KIF3B, HEPACAM2, PGAP6, CARHSP1, ZNF664, MAP7D2, SCT, GPR153, SLC7A8, NEURL1B, MAGEA3, PDXDC1, CADPS, NOMO1, RIMBP2, PNMA2, SEC11C,
P4HB, PDGFD, HYOU1, GCH1, CHST9, MGAT4B, KCND1, TMEM132A, SARM1, TSPY17P, AMN, TMEM198, PRODH2, RGL3, MAGEA9, FOXO6, SC5D, MGAT4A, CDHR2, SLC26A1, GOLM1, UBE3C, UBA1, MLXIPL, PTPRT,
CERS6, PDIA3, SURF4, UNC5A, TAFA4, MID1IP1, LLGL1, SLC39A7, GATA4, CHPF, MYO1D, IQSEC3, CACNA1H, UPF1, NOMO2, HAP1, SLC37A4, SLFN13, FAM167A, SCAMP5, ARF5, CLSTN3, GNAO1, PPP6R1, DSP,
ISL1, CACNG4, SELENOI, HID1, GTF2I, TLE5, MGAT3, SLC46A1, ANKRD65, SMC2, TOM1L1, CD276, MAPRE1, MTATP6P16, PI4KA, BACE1, PTOV1, TMEM132B, MXRA7, F10, MAGEA12, DHCR24, SLC7A1, IGF2, FNIP2,
BRSK2, P4HTM, ATP9A, RTL5, GNB2, TRNP1, NECTIN1, ACACA, MMP15, RTL6, RAD21, RBBP7, NEURL1, GLYR1, DAGLA, MTSS2, SLC38A3, STMN3, GTF2IP4, ATP1A1, GLIS2, RNF128, UNC13B, GJC2, HMGCLL1
